Organism: Homo sapiens
Source: DSigDB
Evidence: ChEMBL activity

Targets (2):
- EP300 (EP300 lysine acetyltransferase)
- STAT1 (signal transducer and activator of transcription 1)

Compound: Camboginol
